abnormal respiratory system morphology
Homo sapiens, Harmonizome dataset HPO Gene-Disease Associations

A structural anomaly of the respiratoy system. (Human Phenotype Ontology, HP_0012252)

Link: http://compbio.charite.de/hpoweb/showterm?id=HP:0012252
Set type: phenotype
Association: gene-phenotype associations by mapping disease genes to disease phenotypes
Measurement: association by data aggregation

Genes (887):
NDUFS6, POLR1C, SPEG, TNFSF12, RNF168, DNM2, CORO1A, KCNJ10, BBS12, ETFDH, KIF22, PIP5K1C, TBX21, ZEB2, ADAMTS2, NDUFAF5, GUSB, CDC6, FCN3, FLNB, GLA, FMO3, ABCA12, LBR, SELENON,
ACVRL1, IGLL1, MCCC1, PEX19, USB1, RAF1, RAB27A, COA5, COX4I2, CHD7, KRT14, CYBA, PIGT, ELANE, IDH1, PAX3, DICER1, SNX10, RAD21, MSH6, NKX2-5, LRRC8A, NOD2, ROR2, FANCE,
FKBP10, NDUFA10, DYNC2I2, RTEL1, PSMC3IP, KRT6A, HCCS, COX20, BUB1, UBE3B, BBS2, THPO, NFIX, AGGF1, IL21R, AGK, FAM20C, ETFB, GNAQ, ADAMTS13, SERPINA1, DYNC2H1, GPC3, NDUFA1, ABCD4,
RHBDF2, PEX6, HESX1, GTF2I, MKS1, FBLN5, BAG3, ERCC4, FUCA1, FANCA, NDUFAF4, SDHA, GTF2H5, TCF3, PRRX1, HLA-DPB1, CD3D, NEK1, MT-TS2, WDR19, MYCN, JAGN1, PDGFRA, PAX6, PLP1,
NDUFAF6, TMEM70, CCN2, DLEC1, DNAL1, MT-ND6, NAGLU, TSPYL1, MANBA, INSR, NLRP3, GATA4, TPM3, DNAI2, PLOD1, CAV1, FANCM, ZMPSTE24, FADD, DHCR24, VRK1, CCDC39, SMAD9, G6PC3, MLH1,
PLG, MMAA, TCTN3, CHRNG, MCCC2, TACO1, COX14, GLB1, DRC2, FANCI, COL5A1, PTPN22, PTCH1, KMT2D, FLCN, AICDA, CHRND, PRKN, RSPH4A, SFTPB, TAP2, FANCF, CCL11, CR2, HPS1,
MATR3, BCR, SMC1A, ELOVL4, ADA, F2, SUCLG1, PRPS1, TRPV3, IL2RG, SF3B4, MTM1, SLC26A2, LIAS, NIPAL4, MT-TQ, SLC34A2, NDUFAF1, ZFPM2, CD79B, PIK3CA, FSHR, MBTPS2, CARD11, MUSK,
TNFRSF13C, FRAS1, WNT3, PPP2R1B, SHH, ICOS, SCN5A, IGHV4-34, PALB2, TINF2, BAZ1B, TSC2, CASR, AGTR1, WFS1, RAB3GAP2, NFU1, SEMA3E, TBL2, SOX9, NDUFA2, COX10, AK2, NDUFS8, TMEM231,
SPINK5, FKTN, IL17RA, MYO5A, PTH1R, COL5A2, TGFBR2, NME8, CYP27A1, FOXP1, CLIP2, MEGF10, SH2B3, ZBTB24, ARX, PAX2, PEX7, MAP2K1, NPC2, TRIM32, MGP, BRIP1, LPIN2, TREX1, MAMLD1,
A2ML1, EWSR1, SLC5A7, GPC6, RSPH1, HIRA, BOLA3, VCL, KIF11, STING1, RIN2, IDUA, DNAH11, INVS, CNTN1, AGPAT2, GDF1, DCTN4, ORC4, FIG4, ELN, TNNT1, UBA1, ZAP70, BMPER,
WNT4, KRAS, SLCO2A1, MALT1, RNU4ATAC, PKHD1, BAP1, PDGFRB, DST, GMPPB, FBP1, EFEMP2, COLQ, DMPK, LRP4, MPL, KAT6B, MMAB, LIFR, DNAI1, IL12B, TRAF3IP2, FHL1, BBS5, MYD88,
DCLRE1C, IRF5, FOXI1, FCGR3A, GNPTAB, MPC1, HPS4, ACTA1, CBS, CD96, BIRC3, NCF2, LYST, DOCK8, TGFB2, GP1BB, SMARCA4, AP3B1, ERF, SOX18, NDUFS2, MCM4, POR, FLG, CCBE1,
NAGS, CCDC40, POLE, SERPINF2, DES, HYDIN, FANCC, NFKB2, TNFSF11, INPPL1, FLNA, SEPTIN9, PRKCSH, BUB3, ASNS, MT-CO3, DKC1, MT-ND4, PGM1, PLEKHG5, EBP, AMT, SLC37A4, TLR4, BBS4,
NDUFB9, EDN1, ARSB, COL6A1, PROS1, EMG1, GAA, GATA6, PEX13, CYP4F22, FUZ, HYLS1, SLC25A3, SNAI2, TNFRSF11A, TTC21B, FBN2, PEX11B, NELFA, SCNN1G, PDSS1, LAMA3, FANCB, NCF1, COL7A1,
WASHC5, CPOX, AAAS, CRTAP, ERBB3, SYNE2, MT-TF, CCNQ, NOP10, HRAS, IL23R, STRA6, VPS13A, NEB, DNASE1L3, TBX3, CXCR4, HGSNAT, CLCF1, ITGA7, NOTCH3, SCN9A, HLCS, SLC52A3, HES7,
PSAT1, DLL3, STX1A, OTX2, ALOX12B, LRP2, PEX5, UMPS, LMNA, CTC1, EVC, POLR1D, TBX6, PEX26, DNAAF11, DNAAF3, CYBB, BBS7, PRSS1, PET100, LCK, TNPO3, LIG4, FREM2, ORC1,
KRT16, SEC63, AARS2, WRN, ZIC3, NDUFA9, SERPING1, NIPBL, C1R, SNRPN, CD79A, BLM, SERPINC1, TARDBP, LRBA, CSF2RA, CD81, FANCL, SOS1, HBB, EOGT, IFT140, LAMTOR2, MAP3K8, MESP2,
KCNJ5, COL11A2, TRPV4, MYL2, ABCA3, SDHAF2, MFN2, IGHMBP2, H19, BANF1, EFNB1, MECP2, HADHB, STK11, DNMT3B, CISD2, KLHL41, STAT3, TSC1, ADCY6, FKRP, FOXF1, CCNO, CIITA, EIF4A3,
GNS, SLC46A1, MT-TS1, STAT1, RAI1, RMRP, MYH7, NECTIN1, DNA2, IFT80, ODAD3, IL12RB2, ARVCF, PLOD2, NDN, COL1A1, MT-CO1, CDT1, SLC25A1, DOK7, NOTCH1, ARHGAP31, BIN1, GATA2, DNAAF5,
FANCG, TBX5, PEX16, GLE1, BCL2, TGFB1, CARD9, PEX12, PIEZO2, GJA1, DNAAF1, SLX4, CSPP1, FERMT1, PEPD, COL6A3, IFT27, OCRL, ISCU, SMN1, CHEK2, GBA1, PIK3CD, CRLF1, DMD,
SPAG1, HPGD, ETFA, NCF4, CD3E, LFNG, TK2, RAD51C, IL6, KCNA1, NDUFS7, GTF2IRD1, LTBP4, ACE, MT-TW, AIFM1, SCNN1A, COL2A1, SUCLA2, JPH2, RBPJ, BDNF, CHRNE, ASCL1, PROKR2,
LETM1, PEX3, PORCN, CD19, JAG1, WNT5A, SLC12A6, SMAD4, WT1, SFTPC, PNP, ODAD1, HADHA, B3GLCT, DHCR7, IRF1, SOX11, MMUT, BCL6, SLC25A20, TBX1, PSAP, TRPS1, TPI1, GALNS,
MDM2, NDUFB3, NPHS1, SPINK1, TCIRG1, LRP5, CRELD1, TAPBP, CFI, AKT1, LIPA, FGFR3, SOX3, TERT, MT-TL1, POLG, EGFR, RFXANK, EDN3, GLDC, TNFRSF1A, BMPR2, COL11A1, SCNN1B, COX6B1,
ZC4H2, PRKCD, RASSF1, IDS, DSC2, NOTCH2, CHRNA1, MITF, STAT4, MAPK1, TSFM, PCNT, HLA-DRB1, COX7B, ACVR1, VPS13B, HDAC8, PIK3R1, MT-ND5, AGRN, TGM1, AHDC1, KIF7, BLNK, SMARCB1,
SCARB2, RFXAP, RPGR, POMK, AGT, PEX2, HOXD13, ERCC3, IDH2, IL21, PIGL, CD8A, ARID1B, ORC6, CHST3, IL1RN, BRAF, B3GAT3, WIPF1, BUB1B, SMPD1, DNAH5, ASAH1, CDSN, KRT17,
DYNC2I1, GPC4, ITGA8, DNAAF2, LYRM4, TRIP11, RIT1, NHP2, CLEC7A, OFD1, ACP5, PROC, NDUFV1, SOX10, BBS10, CEP290, ALDH7A1, YARS2, SCN4A, MS4A1, DDR2, GRIP1, HLA-B, FASTKD2, SLC7A7,
EPG5, RSPH9, IL10, CCDC22, ARID1A, KDM6A, NDUFV2, CPT2, RET, CHAT, HSPG2, PEX10, RANBP2, ELP1, MKKS, TBCE, IGHM, GLI3, ACOX1, TTC8, SGSH, C4A, DPAGT1, DOCK6, PLOD3,
TET2, ATP5F1A, CCR6, WRAP53, DSG1, UNG, BMP15, NSD2, JAK3, RFX5, FLNC, CLCN7, GCSH, DIS3L2, NAA10, F12, FOXC2, ARL6, SOX2, SLC52A2, SGCG, ODAD2, TP53, MSH2, WDPCP,
FAT4, FAM111A, PMP22, SNIP1, SH2B1, CYB5R3, IKBKG, GDF2, LZTFL1, GDNF, IRAK4, RFC2, CHRM3, MGME1, FANCD2, CTSD, PGM3, PEX14, CREBBP, SMC3, SLC26A4, ADAMTSL2, CRYAB, KIAA0319L, IFT43,
CNTNAP1, IKBKB, EIF2AK4, LIPN, TBX2, TNFRSF13B, ZMYND10, SFTPA2, PLEC, MMP1, CHMP2B, EHMT1, MTRR, FGFR1, NEK8, LYRM7, TERC, SURF1, NBN, DRC1, CUL7, SLC2A10, FOXE1, BCS1L, PHGDH,
MAP2K2, SLC35C1, CTSC, PSMB8, LAMA2, WNT7A, NDUFA11, REN, IL17F, SHOC2, ERCC2, NDUFS1, BTK, PHYH, FOS, HDAC4, RYR1, CPS1, SLC67A1, BBS9, DPM1, ACTA2, CTLA4, PLCG2, TBX4,
DACT1, NDUFAF2, MIF, CD3G, ALAS2, WDR35, SMARCE1, NDUFA12, JAK2, BTD, TYK2, SBDS, PRX, DNAAF19, KRT5, COMT, GDAP1, KRT6B, COL1A2, NRAS, ALPL, TTN, NFKBIA, SERPINH1, TGFBR1,
EXOSC3, PRTN3, MLX, LIMK1, COG4, NSDHL, FGFR2, COL3A1, CFTR, ERBB2, PTEN, ALMS1, CRKL, COL6A2, UFD1, CSF2RB, CEP57, BSCL2, NSUN2, NDUFS4, BBS1, APOE, SH2D1A, MRPL3, POU6F2,
WAS, MT-CO2, AGA, AMER1, RARB, CFAP298, CHRNB1, STAC3, EPOR, HACD1, MEFV, NDUFS3, CHST14, MT-ND1, TPM2, RAG2, HMBS, DNAAF4, CFL2, GMPPA, PHOX2B, SETBP1, PTPN11, NUBPL, UNC119,
VANGL1, SDHC, FGF20, ECM1, DCTN1, POMT2, NKX2-1, EVC2, TAP1, RAPSN, MT-TH, VHL, RUNX2, IFT172, CACNA1D, NR5A1, FOXRED1, PEX1, MEIS2, ITGA3, COX15, CASP8, RAG1, GLUL, SCARF2,
ATM, FBN1, SARS2, ENG, HFE, ATRX, BRCA2, SDHD, TCOF1, NPHP3, ERBB4, NDUFAF3
